# MECP2 (methyl-CpG binding protein 2)

Organism: Homo sapiens
Source: ChEA3 tissue library, all tissues
Content: genes co-expressed with the factor in samples of this tissue

Co-expressed genes (300):
SRRM2, HECTD4, CIC, MLLT6, LENG8, SRCAP, PRRC2B, IQSEC1, SBF1, DDX17, RALGDS, PKD1, SKI, MAPK8IP3, CHD3, KMT2B, PACS1, SUN2, CAMTA2, CICP14, PI4KA, TNK2, PRR12, CREBBP, WASH5P,
MADD, PKD1P1, MTCL2, ATN1, KLF13, NUMA1, KDM2A, WDTC1, WNK1, SPOCK2, NLRP1, TLE5, RAI1, FAM168A, ZMIZ2, MPRIP, ARHGEF2, HERC1, CYTH1, NCOR2, ITPKB, RP11-958N24.1, FBRS, KMT2D, KIAA0513,
PPP1R9B, MGRN1, ZBTB4, DGKZ, DENND4B, SF1, TNRC18, RERE, NLRC5, ARHGEF1, UBR4, KCNC3, MINK1, MARF1, AKNA, MYO9B, KDM5C, SYNGAP1, GAK, PPP1R12C, TRAPPC10, KDM6B, PPP3R1, ADD1, BAZ2A,
CBX7, SETD1B, FAM53B, DNM2, EVL, SPTAN1, ZNF592, PRRC2A, TMEM63A, THRA, ZSWIM8, SMG1, SNRNP70, TAOK2, CUL9, PHF2, ULK1, RBM33, ZMIZ1, NR2C2, GRK2, PHF12, MEF2D, ATG2A, ABCA2,
GAS7, EHBP1L1, VPS13D, PACS2, USF2, SIN3B, AKAP13, ATXN7L3, STAT5B, LRCH4, TRRAP, SGSM2, SEC16A, KMT2A, REXO1, ARHGEF11, PIP5K1C, ZNF865, HTT, PRKACA, SLC35E2B, FMNL1, OGT, EP400, BCL9L,
CFLAR, CDKN1B, IDS, NPIPA1, ANAPC2, WBP2, NISCH, ZNF316, ZER1, HIVEP2, EP300, CABIN1, ACAP3, BRD2, GDI1, RNF169, PLEKHM2, NPLOC4, TOM1L2, RNF213, ARID1A, MICAL3, CAMKK2, DNAJB2, NBEAL2,
AKT2, GABBR1, ARHGAP45, TRIM56, ANKRD52, SAMD4B, MAVS, ABR, PBX2, PLCG1, ZC3H7B, MLXIP, KDM4B, DGKD, ADGRL1, HIPK2, SCAF1, UPF1, ATXN2L, RASA3, KAT6A, HNRNPUL1, SIK3, FBRSL1, TPCN1,
SYMPK, SMARCC2, HUWE1, TMEM127, TLN1, BTBD2, TNPO2, SMCR8, FOXK1, ARHGAP35, MACF1, WDR81, MED13L, NFIX, PREX1, CCDC88C, ARAP1, TTLL3, SBNO2, SUGP2, TNS1, NFIC, MAU2, AKT1, RPTOR,
ABCA7, TEP1, GNB1, PCSK7, SUPT6H, MAN2C1, ACIN1, PTPN23, KCNAB2, DDX39B, RAB5B, DLG4, HCFC1, EML3, ATP2A3, SLC12A6, TRAPPC14, POM121, NACC2, MED15, MAP3K10, AGAP2, CLSTN3, STRN4, PCNX1,
RAPGEF1, MLLT1, JMJD7-PLA2G4B, SEPTIN9, CRTC1, INPP4A, CRTC2, ETS1, TYK2, SSH2, TSPYL2, BICRAL, MAN2A2, DUSP8, MED12, OGFR, DNAJC5, INPPL1, TBC1D9B, PPP6R1, ZBTB18, STAT6, ARHGAP4, STK40, FOXO4,
PRDM2, RASGRP2, TATDN2, PITPNM1, ZNF746, POLR2A, KIF21B, SPEN, PTK2B, XPO6, ANKRD11, PITPNM2, MCF2L, SMAP2, RBL2, TMEM259, FBXO41, PER1, ZFYVE28, FAM193B, TMC8, SH3GLB2, WDR82, PHRF1, MAML1,
SH2B1, UBTF, ATP8B2, GRK6, LTBP3, ARHGEF18, PLEKHM1, BSN, PRPF8, CLASRP, TECPR2, MYO5A, NFAT5, DENND5A, GSK3A, GIT1, MTSS2, TMC6, EEIG1, DOT1L, NXPH3, ELK4, GAB2, MAP3K3, FAM168B
